Organism: Homo sapiens
Source: Harmonizome dataset GAD Gene-Disease Associations
Set type: disease
Association: gene-disease associations curated from genetic association studies
Measurement: genetic association by data aggregation from genome-wide association and other genetic association studies

Genes (144):
PRKCQ, SHMT1, MMP1, HBA1, PLAU, MTR, CTLA4, MMP7, TGFB1, CCL5, FCGR2A, IL6, MMP9, MTNR1A, IL12RB1, TLR4, REL, HAVCR1, IL2, IL1RN, IL26, MTRR, LTB, ESR2, DLG5,
FCGR2B, TNFSF11, HLA-DRB1, ABCB1, MTNR1B, PRRC2A, TAP2, HLA-DQB1, MMP3, FCGR3A, IL12B, HLA-DPB1, FAM167A, PADI4, MMP2, C6orf15, CARD8, CCL26, SALL3, BLK, VDR, IFNG, NOTCH4, ITPA, TRAF5,
CCBE1, IL4, NAT2, HLA-DMB, LY6G6C, IL10, SERPINA1, NLRP3, HLA-DOA, SLC22A4, PDCD1, DNMT3B, MTHFD1, MSH5, DEK, STAT4, MEFV, GSTM1, MIF, NOD2, TYMS, CCL21, GGH, LTA, EXOC5,
PARP1, PTPN22, FCGR3B, NFKB2, CD40, NOS2, SLC11A1, HLA-DQA1, SERPINE1, NFKBIL1, KIR2DS2, GC, CCR5, PGR, SCGB1A1, AR, PTPRC, TFR2, IL1B, TNF, MTHFR, HLA-DMA, NOS3, HLA-DQA2, TNFRSF1B,
A2M, C5, HLA-DQB2, MBL2, HLA-DRB2, SUMO4, CYP19A1, IL6R, PLAT, CDK6, IL3, CNMD, TIMELESS, PRRT1, SLCO1B1, TNFRSF1A, SPP1, OLIG3, CD244, SH2D2A, ATIC, CYP11B2, MICA, SLC19A1, PSMB9,
MMP13, TRB, CYP17A1, ESR1, TRAF1, PPT2, EXOC4, TSBP1, HFE, VEGFA, TAP1, HLA-E, IL18, HAVCR2, RFC1, CLEC16A, NRM, SAA1, TNFAIP3

Set: rheumatoid arthritis
An arthritis that is an autoimmune disease which attacks healthy cells and tissue located_in joint. (Human Disease Ontology, DOID_7148)
